# arrhythmogenic right ventricular dysplasia 14

Organism: Homo sapiens
Source: Alliance of Genome Resources disease annotations
Evidence codes: IAGP association of genotype and phenotype

An arrhythmogenic right ventricular dysplasia that characterized by palpitations, chest pain, and presyncope and that has material basis in heterozygous mutation in the CDH2 gene on chromosome 18q12.

Associated genes (1):
- CDH2 (cadherin 2): implicated, IAGP

Identifier: DOID:0080959
Synonyms: arrhythmogenic right ventricular cardiomyopathy 14; ARVC14; ARVD14; familial arrhythmogenic right ventricular dysplasia 14
Parent terms: is a arrhythmogenic right ventricular cardiomyopathy; is a autosomal dominant disease
